regulation of apoptotic cell clearance
Xenopus tropicalis, Gene Ontology annotations

Any process that modulates the frequency, rate or extent of apoptotic cell clearance.

Identifier: GO:2000425
Synonyms: regulation of apoptotic cell removal; regulation of efferocytosis; regulation of programmed cell clearance
Parent terms: is a regulation of phagocytosis
Regulates: regulates apoptotic cell clearance
Aspect: biological process
Evidence codes: IBA biological aspect of ancestor

Genes annotated directly (1):
- tgm2 (transglutaminase 2): involved in, IBA
